# KDM6A (lysine demethylase 6A) (part 1 of 6)

Organism: Homo sapiens
Source: GTRD 20.06
Method: at least one ChIP-seq meta-cluster of the factor in the promoter, -1000 to +100 bp from the transcription start site

Bound genes (17217):
ENSG00000237517, IGFBP1, TRNT1, TOMM7, KIF15, ARHGAP29-AS1, S100A16, TMC5, SPTLC2, EFNA5, PSIP1, LRPAP1, HEMK2, TRIM74, ZNF829, CLDN7, PHLPP2, ENSG00000258457, SETD1B, PACC1, INTS4, SENP6, ENSG00000260093, TTBK1, SCYL2,
ENSG00000259577, MYLK, ENSG00000249540, INTS14, AKAP10, ITLN2, MTF1, LINC01703, PLCL1, PHTF1, DHCR24, PPP6C, SGPP1, STARD3, VWC2L, ZNF329, HDGFL3, CRYBA1, FBXO32, CD82, RAB35-AS1, ZNF500, SYMPK, MTSS1, MPDZ,
LOC101929270, DPAGT1, ARHGAP24, RTL8C, SPAG1, KPTN, FGF7, TFCP2, APOA1, MAFF, RPL4, FAM193B, FBXO30, JPH1, SDCBP, CLPTM1, OAZ1, PUSL1, TLX3, TMEM109, OTUD7A, WFDC3, PDRG1, RHOBTB1, CCT2,
CD96, AL138760.1, ENSG00000277718, AC008686.1, AC120498.9, NUBP2, ENSG00000276771, ENSG00000170919, KRT17, IGSF1, RAD51B, TRIP10, MIR638, ENSG00000266959, ZNF630, NOPCHAP1, SKIC3, ENSG00000254735, DNAAF9, AC016027.1, SSR2, AC010271.2, CHERP, TPD52, PDZPH1P,
EFHD1, MALAT1, ENSG00000249947, LINC02391, ENSG00000264488, AL022157.1, JAK1, NAPRT, PCGF5, AF131215.7, MSI1, PRKCE, BBIP1, ENSG00000260341, C3orf86P, WASHC4, LINC02981, RHBDD2, ENSG00000272259, ACOT11, FGFR3, SLC30A3, ENSG00000275038, ERI3, AC092295.1,
DAPK2, CFAP206, KMT2C, AL133371.1, NPPB, PTRHD1, TRERF1, ENSG00000280035, SLC12A2, ZNF121, SIGLECL1, MTA1, LOC115308161, CFAP54, C16orf86, IER3, MLXIPL, MAP2K5, LOC105374910, ATP2B1, NKIRAS1, AC007731.3, KHSRP, NISCH, RACK1,
STX10, LPGAT1, AL441943.2, RECQL, POM121, IQCN, SNX25, BCAR4, LRRC41, SAE1, PPFIBP2, GMEB2, SPCS3, KATNA1, ENSG00000259867, AATF, MIR325HG, KRABD2, ULK1, IDH1, POP5, HCN3, COL4A1, SPAG16, DIPK1A,
EPS8, CNKSR3, BPIFB1, MIR6790, POC1B-GALNT4, SPATA4, ENSG00000225661, SS18, TONSL, CENPB, ENSG00000223473, FBXO4, MIR124-2HG, SHANK2, RPS10-NUDT3, TSC22D2, SELENOI, COX7A2L, PLEKHA4, RNASEH2C, PPP5D1P, FAM47E, DDOST, SNAP29, ATP5IF1,
VLDLR, VLDLR-AS1, GNG2, MIR132, LINC01844, RIGI, GFOD1, ENSG00000279781, SECISBP2L, RFC5, ENSG00000230647, ZNF793-AS1, MST1, TAPBPL, UBA6, CYP20A1, TDRKH-AS1, NSMCE4A, SLC9A8, ZNF561-AS1, PACRG, ARPC2, AL034548.1, PDCD2L, SPG21,
CDS2, TMPRSS7, RCN2, ZNF695, BAD, SLU7, SHROOM3, PEX7, BAG5, CHST9, RAMAC, DDX19A, AC007223.1, PPP1R14B, LOC124904154, ENSG00000263884, S100A10, NCAPD2P1, MAPK14, TTC12-DT, ZNF652, WAS, OAZ3, ZNF350, MFAP1,
ATRN, MBD5, ZMIZ1, FGF20, SPINT2, KCNN4, ZNF56P, KCTD7, ENSG00000269139, AL133551.1, MAPK15, ENSG00000247324, RN7SL850P, LANCL1, DPF1, AP003774.1, ENO4, ABRAXAS2, USP46, ESS2, AC124861.1, UBA3, KLK10, VCP, ZNF367,
MAT2B, NFXL1, ROM1, ADAM9, SOCS3-DT, GNAS-AS1, HMBS, ENSG00000259441, MSLN, PEF1, ENSG00000279901, PRICKLE2-AS3, ENSG00000224358, AL355001.2, GATAD1, CTTNBP2, GALNT11, OXSR1, CGNL1, RAP2A, CKLF-CMTM1, CBR1, SLC25A27, GNPDA2, SMIM14,
LINC02684, SNX19, SFSWAP, CCDC18, GOPC, CENPA, PAFAH1B3, CPSF4, TPP2, REV3L, BCAR3, CTSA, RIC8B, SLC39A10, AL357314.1, TCFL5, APC2, AC118345.1, CDK12, SPIDR, ENSG00000254699, RN7SKP114, DNAJC27, FOXN3-AS1, CEP112,
FAM120B, ENSG00000278982, CPS1, MRPS35, ARHGAP32, SKOR1-AS1, ENSG00000280414, EMD, SARM1, SYP, EPHB2, BCL9, ZFP91, ANKRD44, ENSG00000270316, NPAS4, ANO7, PROX1, PHC3, TATDN3, IZUMO4, MRPS27, AL162386.2, RIOX1, ZNF316,
F11, CCZ1, ATP8B2, PLEKHA8, MRPL37, EPCIP-AS1, MTBP, H1-10, DNAI7, CAMLG, ENSG00000111850, HS3ST3A1, HSPA6, ENSG00000250602, FHIP2A, ENSG00000270987, PLEKHO2, LINC03100, IQSEC2, TCF12, ZNF518A, RDM1P5, KRIT1, EEF1A1P45, NDUFA12,
OXCT1, CAMK1D, ENSG00000237126, CENPM, STAT5B, TEX10, SLC9D1, USP38-DT, ENSG00000282206, CROCCP2, S1PR3, UQCC5, DACT3, ACKR3, ALMS1, LETMD1, AC243967.3, PLOD1, LOC105372710, AC024560.1, WAPL, CLTB, PLCXD1, METTL3, ABTB2,
GTF2H2C, PRADC1, MTAP, UBE2M, TAX1BP1-AS1, SCAANT1, ZNF69, ARF6, PRR12, RGN, AD000671.3, RHEX, SLC40A1, ENSG00000280178, HMGB3, ENSG00000228043, CTSL, LITATS1, VPS41, MLYCD, FLII, FMN1, ENSG00000268870, CCN5, RCN1,
TUSC2, AC010654.1, FUNDC1, AUH, CEBPA-DT, ACOT13, GPR156, AL353152.1, AC004825.2, ENSG00000267173, ANKZF1, ZNF285, CKS1B, CCDC57, AL355095.1, CD36, MRPL16, BIVM, TSPAN3, TTC13, KCNN1, PRRT3-AS1, AK3, RNY4P10, PDAP1,
RGS9, EID1, MYL12B, RNU6-678P, ICE2, NKD1, ZNF628, RBCK1, RN7SL2, MAP2K1, CCNYL1, SIRT4, MRPL49, TUT7, POLD4, FAM110B, SUV39H2, CUL4A, LOC124903255, SUPT5H, ENSG00000272657, STIP1, DHRS7B, DRC3, AC125494.1,
RAPGEF1, NCEH1, SLFN12, RBMX, EEF1D, ZCCHC10, RELL2, SMC1A, ENSG00000258072, RNGTT, SYNJ1, CDS1, BTN3A2, ENSG00000255585, COQ5, TEX9, ZNF529, ENSG00000271855, AL161772.1, TK1, ELAPOR1, SLC29A1, SNN, SMG1P5, ZNF418,
NXPE3, RNU5E-1, SUGT1, PAXBP1, MEIS1, C22orf31, HPS3, ATP6V0D1-DT, YBX1, GPRC5C, C1orf35, SLC25A23, ULK4, EPB41L2, ACOT2, ZBTB35, PURG, CELF2, ATF7IP, FHIP1B, CDCA2, SBF1, TRIM14, SDHAP2, REXO1,
SLC25A6, OSBPL10, ZER1, ENSG00000187534, ENSG00000227573, POLR2J4, DGAT2, AC079384.1, CNOT6, NUDT16-DT, PRKRA, APLP2, AC145285.6, LINC00857, C6orf141, GPATCH8, LIG3, LINC02481, ENSG00000230866, AC004895.1, CPEB3, NDUFB3, CKAP4, TSPAN13, AIMP1,
RPP21, SNRNP25, SLC23A1, FBXO8, CREB1, KGD4, ENSG00000280893, SETD1A, FAM149B1, CCDC85C, PSTK, PHB2, TRMT44, ATAD1, ENSG00000234688, LRATD2, LRRC8A, LINC00662, VRTN, CAAP1, SH3BGRL2, GGNBP2, ENSG00000248162, ZKSCAN5, AL449266.1,
ENSG00000271991, ARMCX3, PRRC1, MATK, FHDC1, BBC3, SDHAP1, RAB4A, SUGT1P4-STRA6LP, ZNF576, POLR3G, FKBP3, EFR3A, FBXO31, IPO8, BOD1, ZNF665, AC084018.1, ENSG00000224441, CLCC1, ACADSB, LRRC4C, TMEM245, AMT, SOAT1,
AKAP2, PACS1, GTF2IRD1P1, HSF2BP, ENSG00000225521, ENTPD3-AS1, H2AC12, GRB14, ZNF287, SOX17, ADGRG1, LINC01303, SMTN, ENSG00000235032, THSD7A, FUT6, KAT2B, CA11, ENSG00000267530, ENSG00000260352, ENSG00000234279, SOX13, PNRC2, SLC35D1, PDCD6IPP2,
ENSG00000274798, FCGRT, SNORA16A, PMAIP1, FAM161B, CST7, AC004053.1, ERVFRD-1, AC087392.5, JADE2, ADAMTS2, SS18L1, SPRY4, PPA2, H2AC15, ADAM32, ARHGEF26-AS1, SLC25A39, INPPL1, CMTM6, DLX2, KCTD1, POLI, ENSG00000258101, ENSG00000281348,
RNF113A, INPP5E, ATP1B1, RPL21P42, C6orf136, MRPL21, RASSF1-AS1, NSMCE2, MMP19, HMOX1, SNRPB2, RNY4P14, GIRGL, GYPB, PITPNM1, ENSG00000227398, MIR4766, FHAD1, GIPC2, C2orf76, KRT19, RANBP17, TIPE2, THG1L, NR3C1,
PAQR7, PGPEP1, CRYM, MAPK7, AC007610.2, AC103702.1, IDH3B, EIF5A, ENSG00000242242, CSPP1, MCTS2, TMEM230, ABI1, SSRP1, MGAT4B, NIPBL, ENSG00000233203, PPP1R26-AS1, ENSG00000258504, AMN, TRIP13, C4orf36, GNB1, FAHD2A, ROBO1,
DCTN1, ACSL6-AS1, PFKFB2, MPLKIP, CIAO1, ATP5MF, AL118558.3, BTG2-DT, RRAGA, ENSG00000256594, TNRC6C, MRPL12, MORC2, LGALSL, PDP2, LOC105377134, ATG12, DUS2, PLOD3, RCCD1, HMGN1P12, CDHR2, CD3E, CCDC102B, UFL1,
SLC25A19, ZNF780A, ZNF475, PCDH1, ENSG00000227141, RPL13, DCXR, THAP6, VTRNA2-1, NRSN2, FAM169A, AC064836.3, SGO1, C5AR1, RSL24D1, DNAJC7, DVL2, ENSG00000248884, GPSM2, TAF3, LOC105371773, RPS6, H1-9P, RGS14, ENSG00000255145,
MIR17HG, ENSG00000230400, ENSG00000224043, ADRA2A, DUSP12, ENOX1, ENSG00000233937, DIAPH1, GLIS3, E2F4, NPAS3, ENSG00000243766, SLC22A20P, AC022784.3, MARS2, LIFR-AS1, SIAH2, AC015967.1, GAA, OSGEPL1, CDC73, LSAMP, PSMA8, SMARCD3, ENSG00000243680,
KIAA2013, SAR1B, TMED4, UBASH3A, RAB25, LINC02275, STOM, ARHGEF4-AS1, CLTC, CIDECP1, SMC1B, GAREM1, LOC124903670, ZNF473-AS1, KLF5, AC009133.2, KIFC1, INO80B-WBP1, RPS7, CAMK2D, PSKH2, AZGP1P1, ZSCAN26, NFIA, MRPL15,
DBNDD1, IGLV6-57, STUM, PPDPF, WFIKKN1, FZD7, BACE2, OOEP, U47924.2, NXNL2, SERAC1, TGFB3, ZNF579, DNAJC4, ENKD1, ANLN, GRHL1, SARS1, SIRPB1, CFAP43, ANAPC2, KSR2, H2BC18, AL589990.1, MRPL13,
LOC105377261, GDAP2, ENSG00000214796, SRSF6, PHLDB2, HCFC1, SAYSD1, TTLL10, UXS1, ZNF528-AS1, ENSG00000224467, PDE7B, PNN, SLC39A14, LOC100506235, EIF3A, TMEM205, KRT7, LINS1, CSNK1D, HSPB9, LPAR5, ENSG00000233684, MAGED2, FAM111A-DT,
ANK2, GXYLT2, EFEMP2, FILIP1, SNRNP70, SSTR5-AS1, UVRAG, KAT5, METTL14, NR1H3, DDX46, AC034102.3, TPGS2, MAGT1, WARS2, DUSP4, MIR9-3HG, ENSG00000133961, DLGAP1-AS6, ENSG00000249141, CTCF, ENSG00000216331, SLC22A9, DCAF12, AC133865.1,
DMD, ENSG00000270612, TEX38, NRIP3, MIR762HG, ATP8B3, SUDS3, IRX2, CASC16, HSP90AA1, LINC01730, CDIN1, TAF10, TPM3P9, PEX39, CBX3, TSPAN2, LOC124903770, S1PR2, APLF, RGCC, LINC01134, TMEM184C, SOX11, SCPEP1,
TIMCC, RCHY1, TMEM123, FCHO2, STIM2, TOR3A, IL9R, SIRT6, NGRN, LINC02848, NFKB2, ENSG00000260992, PFN4, LOC105372295, AL590714.1, VPS4B, SDR39U1, CYCS, ENSG00000215790, ENSG00000261804, SLC25A44, RPS11, CDC20, HAPSTR1, MAK16,
RFC3, ANGEL1, PSKH1, DCAF4, PSMB9, AP000936.1, SAP18P3, ALG1L9P, ATP6V0A4, ARFGAP3, SLC35E3, AL139807.1, RASGRP2, AC114956.3, UGDH-AS1, CUEDC1, TAF1A-AS1, DDX59-AS1, XRCC6, KLHL18, LYSMD1, LOC101929269, PXMP2, LRGUK, CIB4,
WDR4, MED25, ABCA11P, STRN3, ENSG00000267432, ENSG00000263307, PRP4K, RPS25, IGDCC4, RARS1, ADPRS, EPM2A-DT, PRKCQ-AS1, COG3, MTERF1, WNT3A, TAF13, DEGS2, BANP, KATNBL1, RBM14, RBMS1, KIAA0319, PIK3AP1, DNAJC2,
MINDY4, AC078852.2, NSMCE3, SHH, DHRS11, LOC101928053, ZIC2, ENSG00000230526, ZNF233, AC005759.1, TECR, SEMA3E, RNA5SP456, BIN2, ZHX2, UNC13A, NOL3, IER3IP1, CLDN2, AC010336.1, CRLF1, TAFA5, NEU1, DDX21, HACL1,
NDST2, IL2RG, RIPK1, NDUFV3, PHLDA2, PGCKA1, CTBP1, CCT8, PTOV1-AS1, NSMF, COL20A1, SRP19, TEX46, AL121820.2, ATXN3, NEBL, CCNB1, CNTNAP2, HEATR5A, ACSS2, MED27, CEP57, ENSG00000260899, SAP130, RAB6B,
NRDC, MICALL1, LOC100419654, AC087481.3, LARP4, BCL2L1, IL1RAP, TTC39C, HOXA11-AS, PRSS3P3, LRFN4, FBXO22, C1orf56, ZNF420, SLC6A6, EHMT2, HACE1, RRS1-DT, GLS, ACOT9, TSPAN12, CERS4, WIPF2, ENSG00000224157, PRR5L,
MDH1B, SHMT1, LOC100128093, ENSG00000260239, PRKN, THUMPD1, SMAD5, DDX24, PSMA3-AS1, RPL17-C18orf32, LINC02723, SETD5, KDM4D, AC012313.9, SLC13A3, CMTR1, TALDO1, ZBTB44, ENSG00000236773, TRPM7, CATSPERE, AC027801.1, TMEM68, LOC124901582, PRMT9,
MT-TG, AC009163.7, ENSG00000234997, HEXB, KLF4, LOC105372705, AMOT, CCDC77, SPNS1, RPL28, SKP1, UNC119, HIBCH, DGKE, FRY, AC005523.1, SPON2, KHDRBS2, PCLAF, CEMP1, ACVR1B, GUSBP11, LOC102724087, AP001781.1, SZT2,
GRK6, MED13L, ENSG00000259171, CDH15, TSPEAR-AS1, SLC9B1, AVL9, ABLIM3, AC013565.3, ELF5, CDCA7, ZNF396, GORAB-AS1, AMER1, RSF1, PLA2G4B, USP5, LOC105370947, TMC8, AC118658.1, LOC124900430, PRPF8, RNU7-54P, RGS22, PNPLA8,
MAPK6, ACOT7, GOLGA4, TTYH3, GRB10, NDUFA7, SPATA22, CUL5, TMEM231, TACO1, PTPDC1, ABCC10, FOSL1, PDK1, ABHD17B, FAM53B, MOK, ECSCR, CKS2, ENSG00000236216, PPM1E, ZMYND8, ENSG00000266904, ENSG00000264575, DNAJC10,
LINC02762, ENSG00000275945, LINC03011, RETREG3, MARCHF3, COSMOC, RTN1, SERPINF2, AC007036.3, SAFB, AP001107.3, RANBP3, QSOX2, AC245140.2, GPD1, ENSG00000255432, ENSG00000267191, ENSG00000280571, AC244453.2, CLPX, CCDC97, SMLR1, ENSG00000168852, GLOD4, PPP2R1A,
GAN, SNORD54, NAE1, PRPF39, SRRM2, SASS6, AC015849.2, IQGAP2, C1R, PARP15, BSN, IZUMO1, PPIH, TMEM39B, RPL36AL, LINC02210, WTAP, ENSG00000234060, TMEM167A, ZNF558, PRDX3, GSK3B, SULF1, RXRG, ENSG00000280046,
ADGRE1, SMARCC1, MED15, MYH9, ENSG00000279450, ENSG00000257135, Z99774.1, ENSG00000224321, LINC01409, TIPE1, ACBD5, SMG8, ENSG00000256407, MIR6821, FCHO1, AL139384.2, LINC02889, MED13, DEK, UPF2, DIPK2A, MAP4K5, MIR933, AP3B1, ID1,
ZZZ3, TMEM168, SNRPF-DT, GMNN, DHX33, SH3PXD2B, ATP13A1, AGTPBP1, ENSG00000246250, RPS6KL1, SPACA5, VPS35L, NKILA, RAPGEF2, ENSG00000277511, NUP54, LCN8, SLC19A1, FUBP3, ANKRD13B, DENND2D, SNORD95, ZNHIT2, THBS4, SARNP,
TSC22D4, AL139230.1, SLF1, CHN1, RPL22, SLC22A7, STXBP3, TTC33, RPL26, TM4SF4, LINC01410, EIF3L, SRR, LINC01149, ATG13, GOLGA8B, TCAM1P, BRD3OS, SMPD2, ZDHHC17, RNF170, MSH5, NPC2, USP1, OPN3,
PXN, IFT22, KLHL28, TMEM14C, BBX, WDR35-DT, TLE2, BTN2A3P, ENSG00000246115, DTHD1, ENSG00000268061, NCKAP5L, LLPH-DT, SCRN2, ANKRD17-DT, FAM184A, SH2D3C, JAML, AZI2, SOWAHD, ENSG00000223653, AC015726.2, ELK3, OCEL1, BRCA2,
CCDC175, SLC39A11, USF1, IGBP1, HAUS5-DT, MARS1, GABRA2, ENSG00000263045, EEA1, GLRX5, PTENP1, RUVBL2, KLF13, LHX2, ITFG2, APBB1IP, ENSG00000151327, DYNC2LI1, FAXC, CIMAP1C, LOC105370802, LRRC56, DNASE2, AC027682.6, EPHB3,
ANKLE1, HACD2, HS1BP3-IT1, BTBD2, TRGV1, SIRAL2, NOC2LP1, OSM, ADRA1D, NEDD8, GOSR2, SENP3, IL12A, NDUFB9, OSCP1, SLC39A5, NEURL2, H2AC14, ENSG00000257433, MIPOL1, SNORD34, TRIM16, RIMKLA, ENSG00000259685, SLC31A2,
BCAT2, STK16, OXA1L, GMDS, BNIP2, DDX23, ASB16-AS1, ENSG00000267261, ENSG00000271784, CALM2, NME9, RYR2, C1orf21, ZAR1L, R3HCC1, XYLT2, BAALC, CC2D1B, TFE3, FOXK2, DEPTOR, LINC02709, PANX1, NSD1, ARAP2-AS1,
LEPR, GNAT1, DBN1, ENSG00000279259, UBL7, KCTD15, DPPA2, NEU4, CXCL17, MC5R, APOL2, PKNOX1, GALNT12, TMBIM4, ENSG00000283515, RPS19BP1, NPLOC4, HSPH1, LINC03146, ENSG00000228274, ZYX, ENSG00000283263, SERTAD1, GGT1, ZNF23,
ENSG00000259632, TJP3, LOH12CR2, P3H2, TP53BP2, SULT1C2, LTAP1, MCM8, SEMA3B, AL353708.3, PPP4R4, ZSCAN21, IFT20, MRPL42, HARS1, DUSP13B, RNF181, SKIL, COX17, MRFAP1, DTWD2, PLCB3, RN7SKP192, MYO15A, CHAF1B,
SMUG1, CHMP7, AC010319.5, HIPK3, SDK1, CPSF6, NRIP3-DT, RPS6KB2, JPT2, ENSG00000224916, GLO1, UTP18, CADPS, SULT2B1, AC068724.1, ZNF317, UQCRC1, SLC25A26, ENSG00000280221, MTHFSD, ENSG00000235944, AL009181.1, APPL1, TTC12, ENSG00000254692,
KRT18P57, LINC02331, RNU4ATAC18P, ZFAND5, RPL41, RABEP2, MEGF9, ENSG00000259784, MT-TL1, PATL2, PTENP1-AS, FAIM, NDST3, AC068831.6, LINC02643, CTR9, ENSG00000267319, EGF, NDUFS3, ZNF212, ZNRF1, LINC01011, ENSG00000279086, COQ9, POLR3GL,
ARL5C, STARD5, FRMD3-AS1, SRSF8, FBXL5, ENSG00000231566, PKNOX2-DT, METTL21A, RNA5SP501, ENSG00000283635, EIF3F, ANKRD6, LIN28B-AS1, ZNF263, CNNM4, AC114401.1, RNU5E-6P, ETFBKMT, PPP2R5A, TRIM45, TMCC3, TMEM18-DT, ANXA2, ZNF688, ZNF587,
UNKL-AS1, ADRM1, HMCN1, FTCD, TMEM72-AS1, PIN1, RBBP6, ABL1, EVPL, IFT27, CNOT3, NRG2, HSH2D, TMEM91, PROZ, RCOR2, SETX, MIR3154, IPO11, TMEM18, HMGN5, ERLIN1, ENSG00000282827, ENSG00000238290, ZNF229,
PADI2, SLC7A6, MIR2114, LIG4, PNPO, RAD9A, TRUB2, RIT1, MGST1, MPDU1-AS1, SMARCE1, FAM43B, FOXA2, BABAM1, ENSG00000214439, SPOCK1, ENSG00000267179, MRPL32, SDHD, MINDY2-DT, ZNF491, XIAP, ANTKMT, ENSG00000280916, TTC8,
SLC16A4, TEX261, ENSG00000229862, PCYT1A, MIR4674, BCL7A, RMI2, ENSG00000279524, POLRMT, ENSG00000223725, ZBED8, GTF2IRD2B, SEC14L2, ENSG00000279686, ENSG00000257808, MTIF3, PAEP, ALPK2, TRMT13, RMC1, SLC2A6, JUNB, TBC1D19, AKR1D1, ENSG00000272297,
ENSG00000252211, TMED10, UBTD1, DNAJC30, SULT2A1, LSM11, PNO1, CLK4, CYP2B6, THRAP3, ATP8B1, DIP2C-AS1, ZNF572, UBE2E1, VRK1, AC009309.1, GEM, PDPN, SMIM12, PWWP2A, TMEM253, GOLGA3, NHEJ1, APBA1, PPP1R21,
CCDC43, TOX, EDRF1-DT, AC025287.2, ZNF581, SYAP1, MOSPD3, GBP2, STEAP2, FRG1, SMNDC1, TRIO, THAP3, GRINA, ADAMTSL2, LINC01978, PC, AC021016.3, ARMC8, VPS9D1-AS1, METTL27, ERGIC3, TMPPE, LCMT2, PDYN-AS1,
RPS27A, AC005288.1, HID1, ZNF76, ENSG00000227036, MGAT3, TBCB, PRKD1, AC008592.2, NEK8, DMTN, RPL35, ZBED8L, UBAC1, MRPL14, ZCCHC24, ZMYND10, TENM3, RPL32, TPPP3, TMEM87B, EFNB2, EFCAB6-DT, GKAP1, C17orf100,
SPOUT1, ENSG00000166104, EIF1AD, RIC8A, RO60, MBD1, LSS, AC116351.2, AFAP1, AL356310.1, GK5, ENSG00000258881, PBX4, NCOA7, ADA2, SYNGR3, CABCOCO1, TAT-AS1, MRPS2, MTHFR, CFAP52, RFK, MZT2A, RHPN1-AS1, CHCHD1,
AC004156.1, ENSG00000279368, LINC02593, USE1, EIF4G1, TMEM242, RNF126, ENSG00000202360, THAP10, SH3GLB2, RPN2, FAM3C, TGM1, RASGEF1B, ANKS1B, MSANTD4, ENSG00000228393, CHD4, SLC25A40, PSMD11, TBC1D10A, PLEKHF1, CD59, TP53I3, ENSG00000268364,
PPM1K-DT, MYHAS, ALG2, ENSG00000248538, PTMS, BRMS1, ZC3H4, ZDHHC8BP, CCDC88A, GSTK1, PLA2G12A, MT2A, PHF21A, MGST2, ENSG00000256100, ATL1, ENSG00000279708, ZMYM3, PRKCQ, RN7SL418P, UNC13B, ENSG00000233516, NICN1, RNU6-1300P, LOC101927687,
ENSG00000232903, METTL13, ENSG00000279663, ZNF530, ING2, PCDHAC1, ENSG00000249898, ENSG00000268267, BCAN-AS2, THAP1, THTPA, METTL18, ECD, MSL1, AL358333.3, PDE6D, ZNF286A, POMZP3, SEPHS1P6, ZNF774, INTS12, ENSG00000240429, DTL, LRR1, GYG1,
ETNK1, ENSG00000214289, KCND3, LOC105372725, CSRNP3, INTS15, TMEM216, RFC2, LRRC77P, ENSG00000267059, FLYWCH2, ROR1, SLC4A1, FSTL3, NMT2, EGOT, C1orf105, AC117394.2, AGPAT4, IFT38, USF2, UGT2A3, AC098850.2, ZNF28, AP001496.2,
AC010487.3, ESCO1, CHMP2A, ENSG00000269243, IQUB, RGMB, ENSG00000273537, MRTFB, LINC00957, RNU7-1, CPLANE2, WASF2, ETFDH, USP30, CANT1, H2BC27P, STX5, ZNF230-DT, GOT1, ENSG00000259702, DYNLT1, ZSCAN5A-AS1, RAB5C, RPLP2, DDIT3,
ENSG00000260678, PPARA, KANSL1-AS1, DYM-AS1, CP, C19orf47, SEPTIN7-DT, ANKRD39, AC104534.1, SMARCD1, CAMTA2, ZNF892, ENSG00000240790, ENSG00000279879, ZNF433, OSMR, RNA5SP204, TSPAN15, CDH10, NOP35P1, RAB13, TRPM4, MED29, MFGE8, KIF22,
C20orf96, PDCD4, ZNF143, XRN1, EXOSC2, C2CD5, PDXP, KPNA5, CYP4F12, ANKRD55-AS1, AP003396.3, LINC03122, PTEN, ANO6, PLEKHH2, MTIF2, ZNF585B, ARPC5, GLG1, RPUSD4, ENSG00000232788, SLC35D2, PPP6R1, WWC1, AC093249.2,
ASB13, EBF4, AC010883.1, TNFRSF4, RAB8B, POLR2I, RBM25, PHPT1, ESX1, ENSG00000188223, ENSG00000186301, AL121906.1, LEPROT, ST3GAL5, CCR7, AIMP2, YIPF5, AL023803.3, TKFC, DLGAP1, NECAB2, PAM, ADGRA3P1, H3-3A, FKTN-AS1,
LUC7L3, ZNF174, ENSG00000235214, SLC7A7, ATG5, GATAD2B, ENSG00000196433, ITPKC, MBOAT2, RPUSD3, MANEA-DT, CLSPN, LARS1, GLIS2-AS1, SORL1, PDCL3, CALHM2, SLC50A1, LYPLAL1-DT, AC018680.1, LINC02800, OR7E46P, TTLL11, SNCG, FHL3,
MOGAT3, ENSG00000227706, PPM1A, TSPAN10, GNAI3, SYTL1, TRGV7, KIF3C, MAN1B1-DT, ZDHHC1, SLC15A3, FAM161A, CRISP3, CCPG1, RNF144A, RTN3, TSNAX-DISC1, NUDT12, UNC5A, TMEM120B, HDX, FBXL6, ANKAR, GPBP1L1, IRF2,
LINC01770, ZDHHC8, ETV5, SLC6A9, ENSG00000260057, ENSG00000260430, PRKAG2, RNFT1, STAG2, STEAP1, NRBF2, DENND4C, TNNC1, STMN1, TEKT1, BMPR2, LYRM4, ZBTB25, SHPK, MTCP1, WDTC1, RBM39, ENSG00000273129, SLC39A3, USP9X,
SNX33, STK32A, ADAMTS1, POLG, DIRAS2, ZNF549, TUBGCP2, IFTAP, EFNA3, GEMIN2, THAP7-AS1, SSR4P1, ENSG00000172014, PTPRE, ZNF70, ENSG00000203706, ENSG00000233797, TRAV3, AC008734.2, RNY4, RAD51AP1, RNU6-1181P, CSPG5, KBTBD6-DT, MAGEH1,
SMYD3, AL163953.1, PTGES2-DT, DLG2, MCCC2, MRPS6, AC090844.2, AMDHD2, RAET1K, LSM8, AL162591.2, LOC101929408, RNF39, H3C4, LOC102724159, HSPA4, OTUD7B, ENSG00000185168, RBM4B, ZSWIM3, LINC02950, MAP2K6, AL031848.1, ENSG00000225813, FGFR2,
TFDP1, AC006116.6, AC090607.5, SLC41A2, ENSG00000280671, PTPN14, AC092953.2, RNASEH2B, MIR760, THRA, ZDHHC12, DPP3, DHX40, NBPF25P, R3HCC1L, ZNF101, ZNF787, CAPN15, PRR5-ARHGAP8, VIRMA-DT, ICAM3, TFAP2B, CACNB1, ENSG00000258895, VNN3P,
COMMD7, NDRG1, MCRS1, NRG1, NF2, DDAH1, AC093512.1, CRB3, CCDC33, ORM2, SPRED2, NR1H2, APOA5, SKIC2, PSMD8, MESD, TCF7, ENSG00000244559, NANOS1, ZNF525, C18orf54, ENSG00000251604, RMND5B, MKNK1, RLIM,
CDK5R1, ANKRD50, ARHGEF16, FRS3, FAM222A-AS1, ZNF225, MAP2K5-DT, MST1L, AKAP1-DT, OPHN1, LINC01484, TAF8, ENSG00000233509, PPID, RFX8, SNHG16, HHIP-AS1, DDX11, AP4M1, SHCBP1, LRRC51, ERCC8, UBE2Z, DENND11, LINC01333,
DAW1, MSL3, LINC02615, MYOM2, RAB12, PRKCB, ZNF394, WEE2-AS1, FADS3, ENSG00000258511, SEC24B, HTR7, ENSG00000188459, FST, FAM193A, FAM174B, MNX1, CCDC13, ENSG00000269755, LOC100130612, AC084082.1, RIOK2, C16orf46, ZNF813, PPP1R13L,
AC007991.3, B4GALT7, ACSM1, CD200, CIMIP1, OCLN, CNTN1, SP7, FDXACB1, ZNF473, AGR3, ENSG00000257830, TNRC6B, CTSD, MIR4288, SH3GLB1, EIF2AK3-DT, YIPF2, AL691432.2, LIPA, PPP1R9A, ATP13A3, FER1L4, PKN2, KCTD2,
ENSG00000238279, RN7SKP175, HCCS, ENSG00000256377, ENSG00000270332, EOLA1-DT, ZNF7, RPL17, CCND1, TTK, AGPAT3, C5orf34, EOLA1, RBL2, WASHC2A, TLE1, STK11IP, GSR, DDX49, ST8SIA5, MANBAL, UBE2A, EMX1, STT3A, AK7,
CDK9, CISD2, SERPINI1, POLR3H, DSCAML1, PYURF, KLF15, SLC32A1, HSPA5-DT, TXN2, FAM86JP, RGS7, RBBP8NL, ENSG00000271022, SRSF10, RBM12B-DT, DRAM1, ARAP3, GPR157, TAF7, CWC27, ENSG00000279140, FAM221B, HERPUD1, DSTN,
TGS1, RCOR1, SP5, DORIP1, CIC, GNL3L, BANF1, ODR4, SLC25A24, INTS1, DUSP2, ENSG00000255073, F2R, TLNRD1, ENSG00000272192, MARVELD3, MRPL3, YWHAG, RPS16, AC067750.1, SERPINF1, AC012306.2, EPN2-AS1, AK2, ACAP2,
H4C13, AC064801.1, SLC17A6, POLR3A, SLC12A5-AS1, IL17RE, GGCT, H2BC4, WWP1, GRWD1, ANKRD42, HNF1A, SENP2, CAMK1, RNY1, ESRP1, LINC00112, LINC01143, ENSG00000271002, ACOXL, HSD17B2, TC2N, AARD, UBR1, OSBPL6,
LINC02282, CCNT2, OGG1, RPL32P27, DOP1B, RSL1D1, ZSCAN31, ZNF35, DUSP23, MAG, ADNP2, AC083880.1, CALCB, NDUFS8, SRFBP1, ZNF189, RPH3AL-AS1, QRICH1, NUDT16, TMEM150A, CTBS, DIXDC1, ENSG00000254762, APEX2, ENSG00000277599,
PLD1, SPRYD7, GNAQ, TINAG, LUZP2, TARDBP, P4HTM, MIR3622B, PTGER4, ASAH2B, SYCE3, ENSG00000186854, PHKG2, ZNF652-AS1, C2orf92, ADD1, PLK3, BLMH, GOLGA5, SLC39A1, NOLC1, AMMECR1, COX16, C19orf25, ABHD12,
KLF2-DT, SLC22A2, KNOP1, LINC02139, ALKBH8, ZBTB48, SDCBP2-AS1, ULK3, DUSP22, ENSG00000111780, PTGES2, EXTL3, SLC16A13, ESAM, LINC01637, GPRC5D-AS1, KAT7, AC005828.4, PPP3CA-DT, ADCY3, MCF2L, GNB2, EDC4, MAP3K6, CAPZA2,
MAML1, FLT4, ENSG00000259474, LINC02090, HSPA14, LIMK1, CNTFR, HPX, BBS5, SUCLA2-AS1, ENSG00000228624, RFX2-AS1, EVA1A-AS, NOL9, GABPB2, RPS6KA2, FASTKD4, B4GALT5, SPTBN4, ENSG00000260493, DNAI1, VARS1, CFAP100, LOC101929488, LINC01776,
PIK3CG, TMCC1, ENSG00000245750, PPT2, RRS1, B4GALT4, PAAF1, CNGB1, ENSG00000234678, METTL9, ENSG00000248161, AC067930.3, HRH2, LTV1, MARCHF6, MYH10, SEMA5A, GGA3, RPRD1B, RBM15B, LINC00877, AF111167.1, RUVBL1, AC073263.2, IFT43,
ENSG00000264538, AC009088.3, TOMM6, CLN8-AS1, LHFPL5, ZNF548, ENSG00000272677, ZSCAN10, SLC44A1, PXK, MIR4492, ADRA2B, TVP23B, ASPSCR1, YPEL1, RPS14, LOC389602, PLAGL2, ENSG00000254979, CDC37, KANK4, KCNK17, HHATL, USP35, LYL1,
VAPA, DMAP1, AEN, YY1, AL359711.2, AP001437.1, MVK, SPIN1, MIR365A, C6orf62, OR7A5, CIAO3, NDUFB8, AL162412.1, SLC16A12, WDR26, INTS6, RHCE, AC245014.1, CSGALNACT2, SLC30A6-DT, CD72, NEU3, CYBA, MIR3190,
MAGOH, AP001172.2, AC025262.1, GFY, LAMTOR4, ARTN, GLYATL1-AS1, ADAD2-AS1, SMIM10L2A, MYEF2, ENSG00000188086, AC104564.3, ARHGAP42, GTF3C6, GABBR1, MTMR3, ENSG00000269181, JPX, KTI12, MRPS28, REPIN1, ARHGEF28, FIRRM, FBXO42, ENSG00000259347,
CXCR4, ASAP3, KANSL2, CAP1P2, COPS6, RASGEF1C, ASNS, PPA1, DCUN1D1, HPR, ZNF30, CCDC88C, ENSG00000236519, HCP5, ENC1, BMP4, PIBF1, CIDEB, CEP97, BLOC1S4, LRP4, ATXN7L3B, DDIAS, EXOSC6, BX255925.1,
LCP2, TMEM59, ENPP2, APOOL, PIERCE1, CIAO2A, ENSG00000237193, RHPN2, FYCO1, AP003419.2, SIGMAR1, KCTD6, SYT17, AL096869.3, PPP4R3B, MLST8, CCDC186, MDP1, TIMM8B, DYNLT2B, ENSG00000263505, CFAP70, ENSG00000238221, IRF2BP2, CHMP4A,
ZNF8-DT, SURF4, ENSG00000280304, PIAS4, AL662844.4, ENSG00000251209, HSF1, ENSG00000271727, MEAF6, RBBP8, ATAD3A, MPP7, ARMC6, ENSG00000260782, ENSG00000273015, CDKN2C, MIR30A, RNU6-1309P, SLX4, IRAG1-AS1, AP001160.3, TP53INP2, ENSG00000273249, ENSG00000259080, POLG2,
LRCH4, GID8, SDE2, UNC119B, PWWP3B, UBE2Q2, CREB3, SSB, EXD3, ITGB2, HM13-AS1, SRD5A1, PAK1, PLA2G4D, ZNF347, GPATCH2L, ENSG00000253536, PUM3, SLC47A1, AL049796.1, ZNF282, LIME1, GALNT10, GDF11, ZCWPW2,
MTURN, ENSG00000283299, PTPRH, ENSG00000280057, LRRC37A3, ENSG00000273784, ZNF564, MRPL9, MMUT, RNU6-883P, SNX13, ENHO, PTN, snoZ196, HSPA2, AC008897.3, AC051619.8, PSMD4, GPHA2, NKPD1, TANC1, G3BP1, ENSG00000225173, PYROXD1, ATL3,
AL109614.1, TYMP, ITPR1, TPI1, COPS8, ENSG00000225940, MLXIP, PEX10, AZU1P1, AL592430.2, AIRIM, TSR2, RCAN2, GNB4, ALG9, H1-3, IGHV6-1, CDK16, RNF6, ZNF343, BX284668.6, AC092813.2, AC098828.2, C12orf60, ENSG00000279040,
PIAS3, EMID1, MAP2K3, ERMP1, NECAP1, SNORD121B, MIR4522, ARHGDIA, CMTM4, COMMD6, LYPD5, PSMA7, RB1, IKZF2, LNC-LBCS, ENSG00000224786, ALS2, RAB35, SLC2A9, IL10RB, TTYH2, MT-TK, BRD4, ZFAT, KREMEN1,
DHRS4, CFAP263, RPP38-DT, ENSG00000259059, WDR27, ALOX12P2, TGIF1, INVS, ENSG00000259273, APOC2, RILPL2, CNPY2, CHST12, RNU4-41P, ARHGAP27, AC008764.6, DST, CYB5B, ASXL3, RASA3, REP15, SYNC, TMEM192, SNORA24, TM4SF1-AS1,
MYO9A, QTRT1, ITPRID2, PGS1, TP53BP1, ZNF443, CACNA2D4, ENSG00000248740, PDGFB, RPS21-DT, PICALM, LRRC27, HDDC2, PRKAR2B, CENPO, SLC19A3, PCBP4, PI4K2B, ANKRD16, AC147067.1, WDR62, HAUS6, DPM2, TNFRSF10C, INTU,
JOSD2, LOC124904242, LAMTOR5, TOR1AIP1, AL021878.2, ESRP2, MTERF2, SLC30A6, TTLL12, SHC2, ART4, ATP6V1G1, SOCS2, EIF4ENIF1, ENSG00000226864, MRPL50, AL356859.1, GPLD1, AC105219.2, DLX1, CFAP97, ZDHHC3, LINC00885, ACAT1, ENSG00000213904,
TNKS2-DT, PLD6, ST7L, LHPP, BMP2, AC127496.3, AF129075.2, ENSG00000244490, LOC102723971, ENSG00000184012, PSMB4, FUT5, TMEM52B, GPR39, AC006960.3, SEMA4A, WASHC2C, CARD14, NFX1, MAPKAPK5-AS1, NDUFAF6, TAF6, LOC107986277, USP25, PRRG2,
HNRNPH2, MOB3B, RPL39, DOC2A, PIP4K2B, EIF4E, CFAP141, SSX2IP, CHMP2B, DHRS3, AC068675.1, RPL7A, ZNF440, ZNF609, PHF13, ZC3H12C, ABCD3, CLNS1A, RSAD2, ENSG00000256646, ENSG00000269961, GPN3, PHAX, RPS3A, AC018442.2,
BANK1, TMEM8B, POMGNT2, PRCC, NUCLEOLIN, SEC11A, MRPL38, PIK3R2, AC121761.2, MEPCE, ZNF608, ZNF414, SYCE2, XRRA1, ENSG00000261717, PHLPP1, AL136181.1, NPM3, ENSG00000231991, AC053503.5, ZNF502, TAB3, NBEAL1, CAMSAP3, AC079921.2,
AC008121.2, CHD2, LRIG3-DT, DNMT3B, OOEP-AS1, ITPKB-IT1, FBXL9P, IMPDH1, DHX15, ANKRD24, LRP3, LAMP1, ENSG00000237797, LOC100289230, GFRA2, ANKRD20A18P, EFCAB10, WDR90, VWA8, VPS26C, AC005606.1, GPANK1, ENSG00000242136, RPL36AP21, APEX1,
AC034238.2, SCAND3, MAP6, ADAR, TRAPPC3, RASSF5, H3C9P, NDUFC1, PTPN13, EHD4, KRT10, TRIM52, LLPH, ISLR2, MARF1, ATXN2-AS, PCNA, DUT-AS1, LOXL1-AS1, FBL, CNIH2, TMEM171, SAV1, SIGIRR, MATN3,
MAN2C1, ESPL1, TTC38, FKBP8, RBM7, RPL15, ENSG00000253771, CAGE1, NMRAL1, CCDC184, KANK3, SNHG19, ENSG00000203804, WWP2, DAP, ZUP1, SYNGAP1, IVD, ENSG00000236527, KIF5C, C17orf58, ALG12, ATP6V0B, NDUFA9, DNAJC14,
PEBP1, AL645608.1, RNF2, CNOT11, MYCL, STMP1, ENSG00000255054, ENSG00000256742, TIPIN, RBM23, PALLD, ASPDH, LPIN3, ITGB1-DT, YWHAQ, INSIG1, Z93241.1, RBM20, MON1B, HTATIP2, ENSG00000264404, LIMA1, SPIN4, DSP, ALDH3B1,
VPS26B, E2F5, SATB1, LINC01990, DTD2, TTC6, MKRN2, SUSD4, UTP20, DNAJA4, MICOS10-DT, SESTD1, KCTD3, ULBP1, BARHL1, MGLL, ENSG00000272869, VSTM2A, ATP5MC2, QKI, MTX2, KCTD11, RETN, RNU4-2, SCAMP4,
DRC10, ENSG00000270562, RAB1A, ZNF879, AC113133.1, LIMCH1, C1QTNF1-AS1, LRRC36, AC100793.2, PGAP1, CD300LG, VDAC1, H4C12, CINP, ADGRE3, ZNF146, TECPR2, ACVR1, DDX39B-AS1, PARGP1, USP48, ENSG00000257252, TMEM126A, CALCOCO1, USP14
